Gene list: M-VAC protocol
Species: Homo sapiens
Database: Harmonizome dataset CTD Gene-Chemical Interactions
Link: http://ctdbase.org/detail.go?type=chem&acc=C044361
Set type: chemical
Association: gene-chemical associations by manual literature curation
Measurement: association by literature curation

Genes (45):
- TOP2A (DNA topoisomerase II alpha)
- SLC16A3 (solute carrier family 16 member 3)
- MKNK1 (MAPK interacting serine/threonine kinase 1)
- RUMY4 (RUMY family member 4)
- TRMT1 (tRNA methyltransferase 1)
- MAFB (MAF bZIP transcription factor B)
- HMGCS1 (3-hydroxy-3-methylglutaryl-CoA synthase 1)
- CUL9 (cullin 9)
- RACGAP1 (Rac GTPase activating protein 1)
- RAD51AP1 (RAD51 associated protein 1)
- NARS2 (asparaginyl-tRNA synthetase 2, mitochondrial)
- PHKA2 (phosphorylase kinase regulatory subunit alpha 2)
- SKP2 (S-phase kinase associated protein 2)
- EPSTI1 (epithelial stromal interaction 1)
- TMEM97 (transmembrane protein 97)
- TRABD (TraB domain containing)
- CRNKL1 (crooked neck pre-mRNA splicing factor 1)
- NAA30 (N-alpha-acetyltransferase 30, NatC catalytic subunit)
- RASL11B (RAS like family 11 member B)
- KLHL3 (kelch like family member 3)
- LSM3 (LSM3 homolog, U6 small nuclear RNA and mRNA degradation associated)
- C18orf54 (chromosome 18 open reading frame 54)
- UBQLN2 (ubiquilin 2)
- ZBTB48 (zinc finger and BTB domain containing 48)
- TFIP11 (tuftelin interacting protein 11)
- ST6GALNAC6 (ST6 N-acetylgalactosaminide alpha-2,6-sialyltransferase 6)
- DBI (diazepam binding inhibitor, acyl-CoA binding protein)
- TSC2 (TSC complex subunit 2)
- MAP2K3 (mitogen-activated protein kinase kinase 3)
- HIBADH (3-hydroxyisobutyrate dehydrogenase)
- RAD1 (RAD1 checkpoint DNA exonuclease)
- RELA (RELA proto-oncogene, NF-kB subunit)
- CACYBP (calcyclin binding protein)
- NUF2 (NUF2 component of NDC80 kinetochore complex)
- TCTA (T cell leukemia translocation altered)
- AMPD2 (adenosine monophosphate deaminase 2)
- SRP19 (signal recognition particle 19)
- PDE1B (phosphodiesterase 1B)
- ANAPC7 (anaphase promoting complex subunit 7)
- NCOR2 (nuclear receptor corepressor 2)
- GON7 (GON7 subunit of KEOPS complex)
- EPS8L1 (EPS8 signaling adaptor L1)
- CDC37 (cell division cycle 37, HSP90 cochaperone)
- TPD52L2 (TPD52 like 2)
- MOV10 (Mov10 RNA helicase)
